# TWISTNB

Organism: Homo sapiens
Source: miEAA, miRTarBase mature

microRNAs (37):
- hsa-miR-1200
- hsa-miR-1236-5p
- hsa-miR-1257
- hsa-miR-1262
- hsa-miR-132-3p
- hsa-miR-1468-3p
- hsa-miR-194-5p
- hsa-miR-212-3p
- hsa-miR-216a-5p
- hsa-miR-3174
- hsa-miR-3176
- hsa-miR-371a-5p
- hsa-miR-371b-5p
- hsa-miR-372-5p
- hsa-miR-373-5p
- hsa-miR-3914
- hsa-miR-4282
- hsa-miR-4324
- hsa-miR-4506
- hsa-miR-4682
- hsa-miR-4698
- hsa-miR-4701-3p
- hsa-miR-4764-3p
- hsa-miR-4765
- hsa-miR-513b-3p
- hsa-miR-544b
- hsa-miR-548e-5p
- hsa-miR-548p
- hsa-miR-569
- hsa-miR-616-5p
- hsa-miR-6736-5p
- hsa-miR-6749-3p
- hsa-miR-6750-3p
- hsa-miR-8063
- hsa-miR-9-5p
- hsa-miR-92a-3p
- hsa-miR-96-5p
